# PMC3102668-pone.0019774.s021.xls-LT10 Vs LT9-up Regulation-Human Gene

Organism: Homo sapiens
Source: Enrichr library Rummagene signatures
Set type: gene sets mined from supplementary tables of open-access papers
Resource: https://rummagene.com/

Labelled up (41):
C1QA, HLA-DRA, C3, FOS, RPN1, CAV1, TPM2, CD9, CKM, SORBS1, GPX1, ADSS1, HSP90AB3P, ETS2, FCGR3A, HSP90AB1, TNC, ACLY, FOLR1, PGM3, UCHL1, MYH2, FCGR3B, DCN, NDUFS2,
UAP1, ACADL, CKMT2, CDH5, SOD2, PLAU, APOE, RPS20, LDHB, MYH7, STX7, SPRY2, NDUFV2, CCL2, GADD45A, TPM3

Study: PMC3102668
